familial medullary thyroid carcinoma
Rattus norvegicus, Alliance of Genome Resources disease annotations

A thyroid gland medullary carcinoma that has material basis in a mutation in the RET gene on chromosome 10. Familial MTC can also be caused by mutations in the NTRK1 gene located on 1q21-q22.

Identifier: DOID:0050547
Synonyms: familial medullary thyroid cancer; FMTC; MEN2A and FMTC; MTC; MTC1
Parent terms: is a multiple endocrine neoplasia type 2A; is a autosomal dominant disease; is a medullary thyroid carcinoma
Evidence codes: IEA electronic annotation

Associated genes (2):
- Prlr (prolactin receptor): implicated via orthology, IEA based on Prlr (Mmu)
- Ret (ret proto-oncogene): implicated via orthology, IEA based on RET (Hsa), Ret (Dme), Ret (Mmu)
